Disease: spinal neurofibromatosis
Species: Saccharomyces cerevisiae S288C
Database: Alliance of Genome Resources disease annotations
Description: A neurofibromatosis 1 characterized by bilateral neurofibromas of all spinal roots.
Identifier: DOID:0070482
Synonyms: familial spinal neurofibromatosis; FNSF; FSNF; SNF; SPINAL NEUROFIBROMAS
Parent terms: is a neurofibromatosis 1
Evidence codes: IEA electronic annotation

Associated genes (2):
- IRA2 (Ras GTPase activating protein IRA2): implicated via orthology, IEA based on NF1 (Hsa)
- IRA1 (GTPase-activating protein IRA1): implicated via orthology, IEA based on NF1 (Hsa)
